# Leukemia_Lilljebjorn07_10genes

Organism: Homo sapiens
Source: GeneSigDB
Tissue: Leukemia
Study organism: Human
Platform: Custom cDNA Array
Source paper: PMID 17690704, SuppTable11

Supplementary Table 1 The top ten probe sets within the minimally gained Xq region differing between ETV6/RUNX1-positive and other ALLs in the data set of Ross et al

Genes (8):
FAM50A HMGB3 HTATSF1 RAP2C SPANXA2 SPANXC VMA21 ZNF275
